Nfe2l2 (nuclear factor, erythroid derived 2, like 2)
Mus musculus, DoRothEA

Confidence scale: A (highest, curated) to E (lowest, predicted from motifs or co-expression)

Confidence B, positive mode of regulation (10):
Abcc1 Gclc Hmox1 Mthfr Nqo1 Nqo2 Sqstm1 Tgif1 Txn1 Txnrd1
